Gene list: PMC5737877-leu2017275x2.xlsx-Table S9-Supplementary Table 9 Genes Up-Regulated In EBV-positive HRS Cells And By PI3-K Signalling
Species: Homo sapiens
Database: Enrichr library Rummagene signatures
Study: PMC5737877
Set type: gene sets mined from supplementary tables of open-access papers
Resource: https://rummagene.com/

Labelled up (118):
PLP2, EIF3CL, BATF, DPYSL2, COL1A1, BATF3, HNRNPD, P2RY6, SSX3, APOL1, CCL22, SSX7, MMP12, SRPRB, MAZ, SSX9P, PTX3, IL1R2, SSX6P, LGALS2, BCAT1, GABBR1, DLK1, IL21R, IRAK1,
DGKI, FABP6, FDXR, EDN2, SSX2, GBP3, FASN, SSX2B, TNFRSF8, RGS14, FCGR2A, FGFR2, VEGFA, GBP1, KCNH2, LHX2, F12, EMP2, P4HA1, IFITM3, APOBEC3H, SLC11A1, RXRA, CD36, COL15A1,
CAD, TFR2, SLC16A7, DHCR7, CXCL9, APOBEC3G, SOCS1, APOBEC3B, RPS6KA2, UPB1, SULT1C2, CA9, CDKN1A, EIF3C, HK2, RIDA, ATP1B1, COL16A1, CXCL10, NME4, GATA3, KCNMB1, DNAJB5, APOBEC3F, PIK3R2,
CALD1, PSME2, SLC39A8, APOL2, SSX4, PRDM13, SLCO4A1, ABCG2, SLC22A1, APEX2, IFITM1, FUT7, F5, UNC13B, CARS1, SLC7A11, ENC1, TSPAN7, ITGB2, NASP, SORD, SSX5, SSX1, DDR2, COL6A3,
SSX4B, CHST1, ZBTB32, HEPH, TNS1, ATF5, YARS1, EMP3, SLC38A1, APOBEC3D, EIF2AK2, SERPINA1, YWHAH, GBP2, SSX8P, CDH4, OR2H2, CCL17
